Organism: Candida albicans SC5314
Source: Candida Genome Database phenotype annotations

Genes whose perturbation gives this phenotype (7):
- ATG1 (serine/threonine protein kinase): null, homozygous diploid, classical genetics, nitrogen starvation for 2 h, mutant lacks autophagy in response to nitrogen starvation PMID:38132782
- ATG11: null, homozygous diploid, classical genetics, nitrogen starvation for 2 h, mutant lacks autophagy in response to nitrogen starvation PMID:38132782
- ATG13: null, homozygous diploid, classical genetics, nitrogen starvation for 2 h, mutant lacks autophagy in response to nitrogen starvation PMID:38132782
- ATG17: null, homozygous diploid, classical genetics, nitrogen starvation for 2 h, mutant shows an intermediate phenotype (weak autophagy) between wild type and most Atg mutants PMID:38132782
- ATG18: null, homozygous diploid, classical genetics, nitrogen starvation for 2 h, mutant lacks autophagy in response to nitrogen starvation PMID:38132782
- DCP2 (decapping enzyme complex catalytic subunit): null, homozygous diploid, classical genetics, nitrogen starvation for 2 h, mutant shows reduced induction of autophagy in response to nitrogen starvation PMID:38132782
- PSP2: null, homozygous diploid, classical genetics, nitrogen starvation for 2 h, mutant shows reduced induction of autophagy in response to nitrogen starvation PMID:38132782

Phenotype: starvation resistance: abnormal
The level of resistance to starvation conditions.
